Disease: Molybdenum cofactor deficiency, type B2
Species: Rattus norvegicus
Database: Rat Genome Database disease ontology annotations
Description: A rare autosomal recessive metabolic disorder characterized by neonatal onset of intractable seizures, opisthotonus, and facial dysmorphism associated with hypouricemia and elevated urinary sulfite levels. Caused by homozygous or compound heterozygous mutation in the MOCS3 gene on chromosome 20q13.
Identifier: DOID:9009398
Synonyms: MOCODB2
Parent terms: is a molybdenum cofactor deficiency
Evidence codes: ISO sequence orthology

Genes annotated directly (1):
- Mocs3 (molybdenum cofactor synthesis 3): ISO from ClinVar; ISO from OMIM
